Structure: adult sense organ
Species: Drosophila melanogaster
Database: Alliance of Genome Resources curated wild-type expression
Description: Any sense organ of the adult.
Identifier: FBbt:00004113
Parent terms: is a sense organ; part of adult
Child terms with annotated genes: cibarial sense organ (17); adult labral sense organ (18); maxillary palp sense organ (22); eye (358); adult antennal sense organ (108); adult sensillum (400); adult chordotonal organ (55)
Further genes annotated only to more specific terms: 584

Genes expressed here (3):
- Ir21a (Ionotropic receptor 21a): (adult stage, RNA in situ) PMID:19135896
- Ir25a (Ionotropic receptor 25a): (adult stage, RNA in situ) PMID:19135896
- Ir76b (Ionotropic receptor 76b): (adult stage, RNA in situ) PMID:19135896
